Organism: Drosophila melanogaster
Source: FlyEnrichr library GO Biological Process GeneRIF
Set type: genes linked to the term through PubMed papers that mention both

Genes (20):
apt Rala twf ab Pvr cpb shi Socs36E Ptp61F Egfr chic Rab11 Cul2 ct awd wts dome brm Stat92E slbo

Set: border follicle cell migration (GO:0007298)
